PD138916
Homo sapiens, Probes & Drugs

Targets (4):
- CAVIN4 (caveolae associated protein 4): covalent
- MURB: covalent
- MURD: covalent
- MURE: covalent
